Organism: Mus musculus
Source: miEAA, GO Annotations indirect mature

microRNAs (1):
- mmu-miR-124-3p

microRNA set: mitochondrial respirasome (GO:0005746)
